Organism: Homo sapiens
Source: CellMarker 2.0
Tissue: Kidney
Condition: Renal cell carcinoma

Marker genes (4):
- ENTPD1 (ectonucleoside triphosphate diphosphohydrolase 1): reported as CD39; experiment (PMID 33537170)
- Granzyme B: experiment (PMID 33537170)
- PDCD1 (programmed cell death 1): reported as PD-1; experiment (PMID 33537170)
- Perforin: experiment (PMID 33537170)

Cell type: Cancer-associated antigen-specific T cell, Kidney, Renal cell carcinoma
Papers: Peripheral T cell receptor repertoire features predict durable responses to anti-PD-1 inhibitor monotherapy in advanced renal cell carcinoma. Oncoimmunology 2021 (PMID 33537170)
